Organism: Homo sapiens
Source: Harmonizome dataset GO Biological Process Annotations 2023
Set type: biological process
Association: gene-biological process associations from curated gene annotations
Measurement: association by literature curation

Genes (13):
ACTG1, AKAP13, ALMS1, ASAP3, CDC42, FHOD1, PTGER4, RAC1, ROCK1, ROCK2, SLC9A1, TSC1, WAS

Set: regulation of actomyosin structure organization
Link: http://amigo.geneontology.org/amigo/term/GO_0110020
